microRNA set: GO0006015 5 phosphoribose 1 diphosphate biosynthetic process
Species: Homo sapiens
Database: miEAA, miRWalk GO mature

microRNAs (12):
hsa-let-7b-5p, hsa-miR-10a-5p, hsa-miR-124-3p, hsa-miR-155-5p, hsa-miR-15b-5p, hsa-miR-192-5p, hsa-miR-215-5p, hsa-miR-26b-5p, hsa-miR-376a-5p, hsa-miR-484, hsa-miR-92a-3p, hsa-miR-93-5p
